Set: hsa-miR-527
Species: Homo sapiens
Database: Harmonizome dataset TargetScan Predicted Nonconserved microRNA Targets
Description: microRNA 527. microRNAs (miRNAs) are short (20-24 nt) non-coding RNAs that are involved in post-transcriptional regulation of gene expression in multicellular organisms by affecting both the stability and translation of mRNAs. miRNAs are transcribed by RNA polymerase II as part of capped and polyadenylated primary transcripts (pri-miRNAs) that can be either protein-coding or non-coding. The primary transcript is cleaved by the Drosha ribonuclease III enzyme to produce an approximately 70-nt stem-loop precursor miRNA (pre-miRNA), which is further cleaved by the cytoplasmic Dicer ribonuclease to generate the mature miRNA and antisense miRNA star (miRNA*) products. The mature miRNA is incorporated into a RNA-induced silencing complex (RISC), which recognizes target mRNAs through imperfect base pairing with the miRNA and most commonly results in translational inhibition or destabilization of the target mRNA. The RefSeq represents the predicted microRNA stem-loop. [provided by RefSeq, Sep 2009] (NCBI Entrez Gene Database, 574497)
Link: http://www.targetscan.org/cgi-bin/targetscan/vert_70/targetscan.cgi?mirg=hsa-miR-527
Set type: microRNA
Association: target gene-microRNA associations predicted using nonconserved miRNA seed sequences
Measurement: association by computational motif search

Genes (584):
COX20, S100G, CTBS, LOC100130451, SFI1, KPNA6, SLC37A2, KLHL13, GPM6B, RHOH, NCBP2, TNS1, TNS4, TUBA3C, TUBE1, ZNF547, NPHP3, ARV1, ZNF83, SLFN12, DOCK5, TMEM135, GOLGA5, ENTPD4, CFAP300,
RIF1, GAGE1, DECR2, KRTAP9-3, ISM1, LOC389831, GET1, GBP5, KRTAP9-4, ARID4A, DDIAS, CMPK2, GRHL3, SSX3, ZNF292, IMMT, SSX4, PLCXD2, LFNG, CLEC3A, NAALADL2, KRTAP2-4, AP5Z1, RBM8A, CCNK,
TMOD2, CES3, SSX4B, CCL2, LSM14A, ZNF396, C18orf63, SLC22A2, NT5E, TBC1D4, SPART, ST20-MTHFS, KRTAP9-8, KRTAP9-2, CEP126, ATP11C, RNASE3, USO1, SLC27A2, FBXL5, MCOLN3, MTHFS, HUS1B, MOG, EYA4,
ACTR3, FBLN1, CCNA2, UGT1A3, DIDO1, UGT1A7, SERINC3, UGT1A9, PCBD1, THAP8, UGT1A6, UGT1A5, UGT1A4, UGT1A8, IL5RA, CCDC59, PLEKHM1, ZNF169, RNASE2, TCF4, SSX2, PIK3R4, SSX5, SSX1, ZBTB35,
OXGR1, CCDC63, SPIDR, SYNE1, FN3KRP, HDAC2, UGT1A1, RPP30, SLC30A9, TMEM45B, HKDC1, HRH1, BPNT2, SSX2B, ZNF440, SPRR2D, LRRC10, IL20, UGT1A10, VPS4B, LIPG, BCLAF3, BET1L, CSTF2T, TRIM36,
LPIN1, EZR, INSYN2B, ITGAE, CDR2, CYREN, TNFSF11, USP10, USP14, GNL1, FGFR2, EIF4E3, POU4F2, IDUA, NANP, SEMA3E, PLEKHA1, OLR1, CSKMT, CTH, GATA3, DDX60L, SPRR2A, ECSCR, SUPT16H,
PAN3, CARD18, TMEM131, SSX7, CEP68, DOCK10, CHURC1, SPO11, ANKRD18A, SPRR2E, FOXI1, SLC19A3, SORT1, MIER1, MAP3K7, DGKE, PRRC2C, TRIM23, ATAD3C, SMOX, BTBD1, PADI1, HLA-DRB4, KCNJ12, OGFOD2,
RPP14, SEC11A, LANCL3, ZSCAN32, CCN1, USP38, ZNF197, KCNJ18, G3BP1, MBIP, PALLD, ZNF665, SPP1, CNKSR3, DET1, PCDH7, TBC1D19, MKX, LRRC19, GIMAP1, NFKBIZ, AQP4, TMTC2, RPS4Y1, FAM20B,
SLC12A1, SLC35A5, KCTD21, CYP2E1, PPIL1, SRPX, CCDC40, FAM241A, ATP5MC3, SPIN3, PPBP, CDC16, SATB2, IQUB, CCDC68, JRKL, SASS6, ARPC4-TTLL3, ANGPTL1, ATPAF1, ID2, SLC7A11, LAMTOR3, KDR, MVB12B,
CEP57L1, GNRHR, BCL10, TTLL3, SESN3, CCR6, XKR4, CARINH, ZNF407, PIBF1, ZFP28, BAALC, CLVS1, TRNP1, SCAPER, PIERCE1, HSPA1A, CTSK, PLXNC1, CERKL, SPATA13, MARS2, TM7SF3, ATXN10, LSM5,
SRSF10, ACTR10, A1CF, DCK, HSPA1B, DEK, ARL6, HMOX2, OPRL1, UBE2V2, RSL24D1, CTSL, AK3, A2ML1, RAC1, TRPA1, PICALM, MTRNR2L4, C15orf32, RGPD1, KCNA1, SRD5A1, JAK3, CNNM4, NR1D2,
WDR43, SEMA6D, EVA1A, CEP250, ACSL4, PLCH1, BAAT, RNASEH2B, LCOR, HDAC6, BLOC1S6, IL22RA1, DTWD2, SLC25A53, SIRAL2, SMIM20, FAM8A1, SMDT1, KAT14, TMED7, PKP2, VMA22, MON2, DCDC2, VIRMA,
IDH3A, NDUFS1, AMIGO1, ATM, LRIT2, ATOSA, IFNLR1, ASAP1, CXCL14, LOX, RABEP1, CFAP61, SNRPB2, IDS, STK32B, PSMD12, CNDP2, ZNF483, NCAM1, SRD5A3, IL10RB, PHF12, CACNG6, NFYC, ZNF488,
CORIN, ADGRF1, LRRFIP2, BCDIN3D, TESC, SYNPR, PHAX, MCM9, AFDN, ZNF302, MASP1, SLC10A2, TEDDM1, RSRC2, ABCB5, GTF2A2, TTF2, ITM2A, ZNF626, NUP54, HELZ, ECT2, WDR47, GCNT3, RIMS1,
FZD10, CD4, MFHAS1, INF2, TUBGCP2, CRY1, CNNM1, SDHD, PTPRM, HAL, TSHR, SMCO1, PRR27, ABHD5, TBX4, BDH1, RAB2A, MCM3, ANKRD13A, TEK, RHEB, IDI1, KARS1, IRF8, METTL15,
WWP2, DNMBP, UNC45B, MAN1A2, PARD6G, CCDC82, HRH4, DST, ID4, SLAIN2, ROBO1, COL4A1, RGS21, SLC46A1, SERBP1, NAB2, EEPD1, MYH15, ZNF430, KCNA4, FASTKD3, AGK, EPB41L5, KRTAP1-3, COL1A1,
SUB1, SLPI, PSMD14, FAABTP, CCDC117, MYO5B, LGI1, MAP6D1, DACH1, NUDT11, SNRNP48, EXOC7, EIF2S1, ZC4H2, MMP8, PCDHB4, CABLES1, TBC1D16, TFAM, REDIC1, LOC100506422, SPATA6, BIN3, POLR3E, SUFU,
LDAH, KCNV1, GPC3, MAML3, APLF, TMPO, CEP20, MBD1, PIK3CD, EFCAB14, GPRC6A, ATP2C1, LPXN, RFX5, LDLRAD4, MXRA7, TLE4, LOXL4, GPRASP3, LIX1L, FRMPD2, KLKB1, PNN, SLC26A7, NFATC4,
WDHD1, SPTLC1, ARK2N, NIN, ELAPOR1, PMP22, MB, SUPT7L, DNAJC27, AGMO, C22orf31, MAPK1IP1L, NFYA, ZFP36L2, NUP188, MOSMO, SYPL2, COX15, ALPK1, AKIRIN1, MEX3A, HPGD, CNGA3, NDP, SUN1,
KRTAP1-5, LEPROT, CDHR3, ATP6V1D, FOXN2, TXLNB, VPS13B, TNFRSF10D, LCP1, SLC29A3, VMP1, PFKM, PPHLN1, ATG5, FERMT2, CT62, CHRDL1, CBFA2T3, GPCPD1, MAGEC2, YWHAZ, FUT9, USP48, ARL4D, DEFB118,
BMPR1A, MIPOL1, FAM149A, CNRIP1, NDC1, ZC3HAV1L, MYLK3, IGBP1, BPTF, LCE2B, PRKRA, SUPV3L1, ACLY, STIM2, PNP, FBXO9, CNPY1, GHSR, HTR7, NECAB1, UBE2F, CBLN1, CTSE, PALD1, VPS41,
ATP8A2, LAPTM4B, TTC19, TEF, INHBC, C6orf62, CD93, ZNF793, WDR41, ADNP, ADRB2, CD207, ARHGEF3, TXNDC15, ZNF497, GNA15, FAM76B, FAM167A, DCC, ACO1, MIB1, GNL3L, KIAA0753, TMEM18, NPNT,
NUP50, PIP4P2, ZNF583, DNAJC10, ARHGEF7, LIN52, DUSP8, ENAH, CUL4B, TRIQK, SS18L1, FZD7, POLR2M, NEK7, AKAP11, PRSS12, PTCD2, CPZ, GPR183, CCR9, INSYN2A, MAPKAP1, SYPL1, FPR2, GCOM1,
SLC25A2, KCTD11, ASB4, TNC, CHST11, ZNF718, ZNF181, GATA2, PLAAT3
